Organism: Arabidopsis thaliana
Source: Gene Ontology annotations
Aspect: biological process
Evidence codes: IEA electronic annotation; IMP mutant phenotype

Genes annotated directly (1):
- PAL1 (PHE ammonia lyase 1): acts upstream of or within, IMP PMID:20566705

Genes annotated directly: involved in, IEA (17):
- AT5G01050 (Laccase/Diphenol oxidase family protein)
- IRX12 (Laccase/Diphenol oxidase family protein)
- LAC1 (laccase 1)
- LAC10 (laccase 10)
- LAC11 (laccase 11)
- LAC12 (laccase 12)
- LAC13 (laccase 13)
- LAC14 (laccase 14)
- LAC16 (laccase 16)
- LAC17 (laccase 17)
- LAC2 (laccase 2)
- LAC3 (laccase 3)
- LAC5 (laccase 5)
- LAC6 (laccase 6)
- LAC7 (laccase 7)
- LAC8 (laccase 8)
- TT10 (Laccase/Diphenol oxidase family protein)

GO term: lignin catabolic process
The chemical reactions and pathways resulting in the breakdown of lignins, a class of polymers of phenylpropanoid units.
Identifier: GO:0046274
Synonyms: lignin breakdown; lignin catabolism; lignin degradation
Parent terms: is a lignin metabolic process; is a phenylpropanoid catabolic process
